# protein heterodimerization activity

Organism: Xenopus tropicalis
Source: Gene Ontology annotations
Aspect: molecular function
Evidence codes: IBA biological aspect of ancestor; IEA electronic annotation; ISS sequence or structural similarity

Binding to a nonidentical protein to form a heterodimer.

Genes annotated directly (1):
- ddit3 (DNA damage inducible transcript 3): enables, IBA

Genes annotated directly: enables, IEA (101):
- h3-3a (H3.3 histone A)
- h3-3b (H3.3 histone B)
- LOC100492975 (histone H2A type 1)
- LOC100496244 (histone H2A type 1-like)
- nfyc (nuclear transcription factor Y subunit gamma)
- jam3 (junctional adhesion molecule 3)
- LOC116406475 (histone H4-like)
- maff (v-maf avian musculoaponeurotic fibrosarcoma oncogene homolog F)
- LOC100497984 (histone H4-like)
- LOC116407737 (histone H2A type 1-like)
- LOC100486870 (histone H2B 1.1-like)
- LOC100488074 (histone H2A type 1)
- sos2 (SOS Ras/Rho guanine nucleotide exchange factor 2)
- h2ac17 (H2A clustered histone 17)
- LOC100498553 (histone H2B 1.1)
- taf6l (TATA-box binding protein associated factor 6 like)
- chrac1 (chromatin accessibility complex subunit 1)
- taf13 (TATA-box binding protein associated factor 13)
- taf4 (TATA-box binding protein associated factor 4)
- LOC101731067 (histone H2B 1.1)
- XB5731801 (probable histone H2B 3)
- macroh2a2 (macroH2A.2 histone)
- LOC116411635 (histone H2B 1.1)
- taf4b (TATA-box binding protein associated factor 4b)
- LOC100486653 (histone H3.v1)
- neurod4 (neuronal differentiation 4)
- cenpt (centromere protein T)
- abtb2 (ankyrin repeat and BTB domain containing 2)
- LOC116409813 (histone H2A type 1-like)
- h3c15 (histone H3)
- taf9b (TATA-box binding protein associated factor 9b)
- supt3h (SPT3 homolog, SAGA and STAGA complex component)
- LOC100486672 (histone H2A type 2-B)
- neurog1 (neurogenin 1)
- LOC116407592 (histone H2B 1.1-like)
- LOC100487067 (histone H2A type 1)
- micu1 (mitochondrial calcium uptake 1)
- LOC100495041 (histone H2B 1.1)
- LOC100496089 (histone H2A type 1-like)
- pole4 (polymerase (DNA-directed), epsilon 4, accessory subunit)
- rxra (retinoid X receptor alpha)
- ror2 (receptor tyrosine kinase like orphan receptor 2)
- h2bc21 (H2B clustered histone 21)
- thra (thyroid hormone receptor alpha)
- h4c15 (histone H4)
- taf3 (TATA-box binding protein associated factor 3)
- pole3 (polymerase (DNA directed), epsilon 3, accessory subunit)
- LOC116411633 (histone H2A type 1-like)
- cenpa (centromere protein A)
- h2ac16 (H2A clustered histone 16)
- h2az2 (H2A.Z variant histone 2)
- nfyb (nuclear transcription factor Y subunit beta)
- rxrb (retinoid X receptor beta)
- rragc (Ras related GTP binding C)
- h2ax.2 (H2A.X variant histone, gene 2)
- cenps (centromere protein S)
- taf12 (TATA-box binding protein associated factor 12)
- LOC100485271 (histone H4)
- neurog3 (neurogenin 3)
- LOC101732034 (uncharacterized LOC101732034)
- mafk (v-maf avian musculoaponeurotic fibrosarcoma oncogene homolog K)
- neurod2 (neuronal differentiation 2)
- macroh2a1 (macroH2A.1 histone)
- LOC101730761 (histone H2A type 1)
- LOC100485854 (histone H2A type 1-like)
- neurog2 (neurogenin 2)
- cenpw (centromere protein W)
- LOC101733262 (histone H2A type 1)
- LOC116407591 (histone H2B 1.1-like)
- taf6 (TATA-box binding protein associated factor 6)
- taf8 (TATA-box binding protein associated factor 8)
- thrb (thyroid hormone receptor, beta)
- cenpx (centromere protein X)
- slc51b (solute carrier family 51 subunit beta)
- LOC116409814 (histone H2B 1.1-like)
- abtb3 (ankyrin repeat and BTB domain containing 3)
- rxrg (retinoid X receptor gamma)
- h2ac13 (histone H2A type 1)
- drap1 (DR1-associated protein 1 (negative cofactor 2 alpha))
- h4c1 (H4 clustered histone 1)
- LOC100488903 (histone H2A type 1)
- LOC100485665 (uncharacterized LOC100485665)
- dr1 (down-regulator of transcription 1)
- neurod6 (neuronal differentiation 6)
- LOC116411533 (histone H2A type 1-like)
- LOC108645245 (uncharacterized LOC108645245)
- sos1 (SOS Ras/Rac guanine nucleotide exchange factor 1)
- supt7l (SPT7 like, STAGA complex gamma subunit)
- dgkd (diacylglycerol kinase delta)
- trmt112 (tRNA methyltransferase subunit 11-2)
- h2ac7 (H2A clustered histone 7)
- rragd (Ras related GTP binding D)
- neurod1 (neuronal differentiation 1)
- LOC100485548 (histone H2A type 1)
- h2bc14 (H2B clustered histone 14)
- taf11 (TATA-box binding protein associated factor 11)
- h2ax (H2A.X variant histone)
- h2az1 (H2A.Z variant histone 1)
- h2ac1 (H2A clustered histone 1)
- LOC101731006 (histone H2A type 1)
- LOC100487632 (histone H2A type 1)

Genes annotated directly: enables, ISS (10):
hes4, fmr1, hes1, sephs1, chuk, qtrt2, pafah1b1, hey1, ppp2ca, vapb

Identifier: GO:0046982
Parent terms: is a protein dimerization activity
